MPO Gene-Phenotype Associations
Organism: Mus musculus (genes given as human orthologs)
Source: Harmonizome
observed phenotypes of transgenic mice collected from mouse phenotyping studies

BFSP2, LUM (increased corneal light-scattering; anomaly in the normal transmission of light through the cornea; light is reflected or absorbed instead; often due to anomalies in the arrangement of lamella in the corneal stroma (Mammalian Phenotype Ontology, MP_0003096))
PAX4 (absent pancreatic delta cells; absence of the cells found in the pancreas that secrete somatostatin (Mammalian Phenotype Ontology, MP_0009182))
FBN1 (abnormal cutaneous microfibril morphology; any structural anomaly of the fiber-like strand of fibrillin that forms the scaffold of the cutaneous elastic fibers found in the extracellular matrix of the skin (Mammalian Phenotype Ontology, MP_0008419))
FGFR2, PAX1 (absent acromion; lack of the lateral end of the spine of the scapula which projects as a broad flattened process and articulates with the clavicle, and forms the point of the shoulder (Mammalian Phenotype Ontology, MP_0004346))
ABI1, DAD1, HTT, SMAD4 (increased reichert's membrane thickness; increased width of the extraembryonic basement membrane that forms on the inner surface of the trophectoderm during placenta morphogenesis and is secreted by the distal parietal endoderm (Mammalian Phenotype Ontology, MP_0012095))
CHRD (absent pulmonary trunk; absence of the region of the pulmonary artery that arises from the right ventricle to the division of the right and left pulmonary artery (Mammalian Phenotype Ontology, MP_0010657))
DMD (decreased p wave amplitude; reduction in the size (height or maximum displacement) of the P wave (Mammalian Phenotype Ontology, MP_0010509))
NTF3 (sinus venosus hypoplasia; underdevelopment or reduced size of the cavity at the caudal end of the embryonic cardiac tube in which the veins from the intra- and extraembryonic circulatory arcs unite, usually due to a reduced number of cells (Mammalian Phenotype Ontology, MP_0010558))
ERCC5, FOXL1, IGF2BP1, NKX2-3, PEX5, TLR4 (abnormal intestine development; abnormal formation of the digestive tube passing from the stomach to the anus (Mammalian Phenotype Ontology, MP_0010158))
ABCC4, ADGRA2 (abnormal blood-cerebrospinal fluid barrier function; anomaly in the function of the group of barriers and transport systems in the choroid plexus located in the lateral, third, and fourth brain ventricles that controls the entrance of substances into the cerebrospinal fluid from the blood (Mammalian Phenotype Ontology, MP_0006088))
DGCR8, UBE3B (decreased dentate gyrus size; reduced size of one of two interlocking gyri of the hippocampus formation that contains granule cells, which project to the pyramidal cells and interneurons of the CA3 region of the ammon gyrus (Mammalian Phenotype Ontology, MP_0012460))
ABL1 (increased fetal cardiomyocyte proliferation; increase in the ability of the differentiating cardiac muscle cell population to undergo expansion by cell division (Mammalian Phenotype Ontology, MP_0011394))
ATF2, OC90, S1PR2, SLC26A4, TECTA, ZEB1 (decreased otolith number; reduced average number of the crystalline calciferous particles adhering to the otolithic membrane (Mammalian Phenotype Ontology, MP_0003144))
NEDD4L, PRDX6 (pulmonary necrosis; morphological changes resulting from pathological death of pulmonary tissue; usually due to irreversible damage (Mammalian Phenotype Ontology, MP_0010857))
GAL, NTF3, NTRK3 (small l5 dorsal root ganglion; reduced size of the L5 spinal ganglion (Mammalian Phenotype Ontology, MP_0001024))
CCDC169-SOHLH2, FSHR, PRLR, RANBP9 (abnormal primary ovarian follicle number; abnormal numbers of the ovarian follicle prior to the appearance of an antrum, normally marked by developmental changes in the primary oocyte and follicular cells so that the latter form one or more layers of cuboidal or columnar cells; the follicle becomes surrounded by a sheath of stroma, the theca (Mammalian Phenotype Ontology, MP_0011123))
BDKRB2, CYBB, NXPH4, P2RX4, SLC14A2 (abnormal urine nitrite level; anomaly in the amount of nitrite (NO2-) in the urine; may be suggestive of impaired nitric oxide (NO) release, or of a urinary tract infection (Mammalian Phenotype Ontology, MP_0011740))
ALOX15, RIGI, ESR2, IRF8, SIPA1, TET2 (increased chronic myelocytic leukemia incidence)
ATP7A, MUS81 (ascending aorta dilation; the luminal space of the ascending aorta is increased in volume or area, usually with an increase of contained fluid (Mammalian Phenotype Ontology, MP_0010470))
KY, NFATC3, SELENON, SGCA (abnormal extensor digitorum longus weight; anomaly in the weight of the penniform muscle of the lateral front part of the leg responsible for extension of the toes and dorsiflexion of the ankle (Mammalian Phenotype Ontology, MP_0012783))
NTRK2 (absent hair-down neurons; absence of the subcutaneous mechanosensitive D-hair (down-hair) neurons, which innervate hair follicles, and are characterized by a large-amplitude Cav3.2 T-current involved in the amplification of slow-moving and/or light touch stimuli (Mammalian Phenotype Ontology, MP_0000980))
CFTR, CRK, DLX5, GSC, TNFRSF11A (abnormal nasal mucosa morphology; any structural anomaly of the mucous membrane that lines the nasal cavity (Mammalian Phenotype Ontology, MP_0002238))
GAB1, MET (hypaxial muscle hypoplasia; underdevelopment or reduced size, usually due to a reduced number of cells, in the thoracic intercostal and abdominal muscles, limb muscles and superficial back muscles, as well as the diaphragm and the tip of the tongue (Mammalian Phenotype Ontology, MP_0003359))
POLB (enlarged salivary gland; increased size of the saliva-secreting glands of the oral cavity (Mammalian Phenotype Ontology, MP_0009516))
GADD45G, MAP3K4 (absent testis cords; missing the attachments derived from the primordial seminiferous cords that differentiate into seminiferous tubules in adolescence (Mammalian Phenotype Ontology, MP_0006424))
DNAH11, DNAH5, DRC1, TMEM67 (situs inversus with levocardia)
CXCR6, HTATIP2, LIG4, PTCH1, SMARCB1, TP53 (increased blastoma incidence)
TTN (increased heart left atrium weight; more than average weight of the left atrium (Mammalian Phenotype Ontology, MP_0011915))
BRCA1 (abnormal uterine cervix squamous epithelium morphology; any structural anomaly of the scaly epithelial layer of the cervix (Mammalian Phenotype Ontology, MP_0001138))
EFNB2 (abnormal afferent lymphatic vessel morphology; any structural anomaly in the lymphatic tubes entering the lymph node (Mammalian Phenotype Ontology, MP_0002349))
